Gene set: fat content variant WBPhenotype:0001182
Species: Caenorhabditis elegans
Database: WormEnrichr library Phenotypes WormBase 2018
Set type: genes associated with a phenotype

Genes (13):
blmp-1, daf-22, dhs-28, F52H3.6, glr-1, glr-7, hlh-15, ins-29, kri-1, mdt-15, nhr-156, nmr-1, sbp-1
